# Harel-Yoon syndrome

Organism: Xenopus laevis
Source: Alliance of Genome Resources disease annotations
Evidence codes: IEA electronic annotation

A syndrome that is characterized by delayed psychomotor development, intellectual disability, truncal hypotonia, spasticity, and peripheral neuropathy and that has material basis in heterozygous mutation in the ATAD3A gene on chromosome 1p36.

Associated genes (2):
- atad3a.L (ATPase family, AAA domain containing 3A L homeolog): implicated via orthology, IEA based on ATAD3A (Hsa)
- atad3a.S (ATPase family, AAA domain containing 3A S homeolog): implicated via orthology, IEA based on ATAD3A (Hsa)

Identifier: DOID:0081395
Synonyms: HAYOS; Ocular anomalies-axonal neuropathy-developmental delay syndrome
Parent terms: is a autosomal dominant disease; is a autosomal recessive disease; is a intellectual disability; is a syndrome; is a peripheral nervous system disease; is a Neurodevelopmental Disorders; is a Psychomotor Disorders
